# establishment of protein localization to membrane

Organism: Drosophila melanogaster
Source: Gene Ontology annotations
Aspect: biological process
Evidence codes: IEA electronic annotation

The directed movement of a protein to a specific location in a membrane.

Genes annotated directly (3):
- CG31229 (uncharacterized protein): involved in, IEA
- Tim17b (Translocase of the inner mitochondrial membrane 17b): involved in, IEA
- Tim23 (Translocase of inner mitochondrial membrane 23): involved in, IEA

Further genes annotated to more specific terms (118):
- 7SLRNA:CR32864 (Signal recognition particle 7SL RNA CR32864)
- 7SLRNA:CR42652 (Signal recognition particle 7SL RNA CR42652)
- app (approximated)
- Arf1 (ADP ribosylation factor 1)
- Arfrp1 (ADP-ribosylation factor related protein 1)
- Bcs1 (Bcs1 chaperone)
- boca (boca)
- CG10344 (uncharacterized protein)
- CG10674 (uncharacterized protein)
- CG10920 (uncharacterized protein)
- CG13029 (uncharacterized protein)
- CG13426 (uncharacterized protein)
- CG1371 (uncharacterized protein)
- CG1407 (uncharacterized protein)
- CG1598 (uncharacterized protein)
- CG17075 (uncharacterized protein)
- CG17195 (uncharacterized protein)
- CG17196 (uncharacterized protein)
- CG17197 (uncharacterized protein)
- CG17198 (uncharacterized protein)
- CG17287 (uncharacterized protein)
- CG17593 (uncharacterized protein)
- CG18810 (uncharacterized protein)
- CG30412 (uncharacterized protein)
- CG3092 (uncharacterized protein)
- CG31495 (uncharacterized protein)
- CG32022 (uncharacterized protein)
- CG32267 (uncharacterized protein)
- CG34200 (uncharacterized protein)
- CG3776 (uncharacterized protein)
- CG4483 (uncharacterized protein)
- CG4676 (uncharacterized protein)
- CG4701 (uncharacterized protein)
- CG4942 (uncharacterized protein)
- CG4956 (uncharacterized protein)
- CG5196 (uncharacterized protein)
- CG5447 (uncharacterized protein)
- CG5662 (uncharacterized protein)
- CG5742 (uncharacterized protein)
- CG5885 (uncharacterized protein)
- CG6230 (uncharacterized protein)
- CG7083 (uncharacterized protein)
- CG7215 (uncharacterized protein)
- CG7639 (uncharacterized protein)
- CG8004 (uncharacterized protein)
- CG8314 (uncharacterized protein)
- CG8860 (uncharacterized protein)
- CG9356 (uncharacterized protein)
- CG9393 (uncharacterized protein)
- CG9853 (uncharacterized protein)
- CG9863 (uncharacterized protein)
- comt (comatose)
- cora (coracle)
- Dnz1 (DNZDHHC/NEW1 zinc finger protein 11)
- EMC1 (ER membrane protein complex subunit 1)
- EMC10 (ER membrane protein complex subunit 10)
- EMC2A (ER membrane protein complex subunit 2A)
- EMC2B (ER membrane protein complex subunit 2B)
- EMC3 (ER membrane protein complex subunit 3)
- EMC4 (ER membrane protein complex subunit 4)
- EMC5 (ER membrane protein complex subunit 5)
- EMC6 (ER membrane protein complex subunit 6)
- EMC7 (ER membrane protein complex subunit 7)
- EMC8-9 (ER membrane protein complex subunit 8/9)
- gNacalpha (germinal nascent polypeptide-associated complex alpha subunit)
- Grip (Glutamate receptor interacting protein)
- mge (maggie)
- Mtch (Mitochondrial carrier homolog 1)
- Nacalpha (Nascent polypeptide associated complex protein alpha subunit)
- nmd (no mitochondrial derivative)
- Nsf2 (N-ethylmaleimide-sensitive factor 2)
- OXA1L (OXA1L mitochondrial inner membrane protein)
- Pex16 (Peroxin 16)
- Pex19 (Peroxin 19)
- Pex3 (Peroxin 3)
- Rab3-GAP (Rab3 GTPase activating protein)
- Rab35 (Rab35)
- Rab3GAP1 (RAB3 GTPase activating protein subunit 1)
- RabGGTb (Rab geranylgeranyltransferase subunit beta)
- Rep (Rab escort protein)
- sau (sauron)
- scrib (scribble)
- Sec5 (Secretory 5)
- Sec6 (Secretory 6)
- Sec61alpha (Sec61 alpha subunit)
- Sec61beta (Sec61 beta subunit)
- Sec61gamma (Sec61 gamma subunit)
- Sec63 (Secretory 63)
- Sec71 (Secretory 71)
- Sgt (small glutamine-rich tetratricopeptide containing protein)
- Sil1 (Sil1 nucleotide exchange factor)
- Srp14 (Signal recognition particle 14)
- Srp19 (Signal recognition particle 19)
- Srp54k (Signal recognition particle 54k)
- Srp68 (Signal recognition particle 68)
- Srp72 (Signal recognition particle 72)
- Srp9 (Signal recognition particle 9)
- SrpRalpha (Signal recognition particle receptor alpha)
- SrpRbeta (Signal recognition particle receptor beta)
- Sys1 (Sys1 golgi trafficking protein)
- Syx16 (Syntaxin 16)
- Tim10 (Translocase of inner membrane 10)
- Tim9a (Tim9a)
- Tom20 (Translocase of outer membrane 20)
- Tom40 (Translocase of outer membrane 40)
- Tom7 (Translocase of outer membrane 7)
- Tom70 (Translocase of outer membrane 70)
- tomboy20 (tomboy20)
- tomboy40 (tomboy40)
- TRAM (TRAM)
- Trp1 (Translocation protein 1)
- Vamp7 (Vesicle-associated membrane protein 7)
- Vps26 (Vacuolar protein sorting 26)
- Vps35 (Vacuolar protein sorting 35)
- Vps37B (Vacuolar protein sorting 37B)
- Vsp37A (Vacuolar protein sorting 37A)
- wls (wntless)
- Xport-A (exit protein of rhodopsin and TRP A)

Identifier: GO:0090150
Synonyms: establishment of protein localisation in membrane; establishment of protein localization in membrane
Parent terms: is a establishment of protein localization; is a localization within membrane
Child terms with annotated genes: protein targeting to membrane (51); protein import into peroxisome membrane (3); protein insertion into membrane (42); establishment of protein localization to plasma membrane (21); establishment of protein localization to endoplasmic reticulum membrane (2); neurotransmitter receptor transport to plasma membrane (2); extraction of mislocalized protein from membrane (3); establishment of protein localization to postsynaptic membrane (2)
